Organism: Mus musculus
Source: miEAA, GO Annotations indirect mature

microRNAs (1):
- mmu-miR-694

microRNA set: organic hydroxy compound transport (GO:0015850)
